Gene set: TRMT1
Species: Homo sapiens
Database: Enrichr library BioPlex 2017
Set type: proteins that physically interact with the named protein or belong to its complex
Resource: http://bioplex.hms.harvard.edu/

Genes (21):
- LIPG (lipase G, endothelial type)
- P4HA2 (prolyl 4-hydroxylase subunit alpha 2)
- USP4 (ubiquitin specific peptidase 4)
- HDAC3 (histone deacetylase 3)
- RFPL4B (ret finger protein like 4B)
- PDPR (pyruvate dehydrogenase phosphatase regulatory subunit)
- AKAP11 (A-kinase anchoring protein 11)
- YBEY (ybeY metalloendoribonuclease)
- DPP9 (dipeptidyl peptidase 9)
- NDUFS6 (NADH:ubiquinone oxidoreductase subunit S6)
- D2HGDH (D-2-hydroxyglutarate dehydrogenase)
- PDP1 (pyruvate dehydrogenase phosphatase catalytic subunit 1)
- NOCT (nocturnin)
- HEMK1 (HemK methyltransferase 1, mitochondrial release factors N(5)-glutamine)
- CLPX (caseinolytic mitochondrial matrix peptidase chaperone subunit X)
- NDUFA12 (NADH:ubiquinone oxidoreductase subunit A12)
- NTAQ1 (N-terminal glutamine amidase 1)
- CHDH (choline dehydrogenase)
- RSAD1 (radical S-adenosyl methionine domain containing 1)
- SENP1 (SUMO specific peptidase 1)
- AARS2 (alanyl-tRNA synthetase 2, mitochondrial)
